Organism: Homo sapiens
Source: Harmonizome dataset DisGeNET Gene-Disease Associations
Set type: disease
Association: gene-disease associations curated from genetic association studies
Measurement: genetic association by data aggregation from genome-wide association and other genetic association studies

Genes (9):
- BMI1 (BMI1 proto-oncogene, polycomb ring finger)
- CAVIN2 (caveolae associated protein 2)
- ECE1 (endothelin converting enzyme 1)
- EDN3 (endothelin 3)
- EDNRB (endothelin receptor type B)
- GDNF (glial cell derived neurotrophic factor)
- NRG1 (neuregulin 1)
- RET (ret proto-oncogene)
- UTP25 (UTP25 small subunit processome component)

Gene list: Aganglionosis, Rectosigmoid Colon
Link: https://www.disgenet.org/browser/0/1/0/C1257840
